# protein mislocalized to astral microtubule during mitosis

Organism: Schizosaccharomyces pombe
Source: PomBase single-locus phenotype annotations

A cell phenotype observed in the vegetative growth phase of the life cycle in which a protein that is not normally found associated with astral microtubules during mitosis is observed there during mitosis. The protein may or may not normally associate with astral microtubules during other cell cycle phases.

Genes whose perturbation gives this phenotype (3):
- klp6 (kinesin-8 family plus-end directed microtubule motor Klp6): klp6delta (deletion, microscopy) PMID:18799626
- sid2 (serine/threonine protein kinase (NDR family) Sid2): sid2-250 (amino_acid_mutation, Not assayed or wild type, microscopy) PMID:23087209
- klp2 (kinesin-14 family minus-end directed microtubule motor Klp2): klp2-2A (amino_acid_mutation, Not assayed or wild type, microscopy) PMID:23087209

Identifier: FYPO:0003187
Synonyms: ectopic protein localization to astral microtubule during mitosis; protein mislocalised to astral microtubule during mitosis; protein mislocalized to astral microtubule during mitosis during vegetative growth; protein mislocalized to astral microtubule during mitotic nuclear division
Parent terms: is a mislocalized protein during vegetative growth
